# PMC9481549-41598 2022 19958 MOESM4 ESM.xlsx-11 DE embryo-DE Embryo Day 13 Down

Organism: Homo sapiens
Source: Enrichr library Rummagene signatures
Set type: gene sets mined from supplementary tables of open-access papers
Resource: https://rummagene.com/

Labelled down (372):
ABRAXAS1 ACBD6 ACOT7 ACP5 ADGRL1 ADI1 ADPRS AFG3L2 AFMID AGK AGO2 AGPAT5 AHSA1 AKR1B1 ALDH2 ALDH4A1 ANP32B AP1AR AREG ARG2 ARHGAP28 ARHGAP29 ARRDC1 ASAP2 ASF1A
ATIC ATP2A2 ATP2B4 ATP6V0A2 B3GNT2 BAK1 BAMBI BCL7A BCS1L BICC1 BMAL2 BTF3 CACYBP CAPN2 CAPRIN1 CAVIN3 CBX6 CDC16 CDV3 CEBPA CFAP20 CFAP298 CHRM2 CISD1 CLCN2
CNPY3 CNTNAP2 COBLL1 COIL CPM CRISPLD1 CRLF3 CRYM CTSD DARS1 DDX20 DDX21 DENND5B DENR DESI2 DIPK2A DNAJC11 DNAJC8 DNMT3B DONSON DPPA3 ECE2 EEF1E1 EIF2B4 EIF3M
EIF4E1B ELP2 EOGT EPHB2 ETS1 EXOSC4 EXOSC8 EXT2 F3 FAAH FABP5 FABP5P3 FADS1 FAM117B FAM43A FAM81A FBL FKBP1A FKBP1C FKBP3 FMNL2 FNTA FSCN1 FXR1 G3BP1
GABPA GALNT11 GET1 GLDC GLRX3 GLS GLUD1 GLUD2 GMPR GMPS GOLM1 GPD1L GPX6 GRAMD1A GRHL3 GRSF1 GRTP1 GRWD1 GSR H1-1 H1-4 H1-5 H1-6 H2AC21 H2AC4
H2AC7 H2AC8 H2BC10 H2BC21 H2BC4 H2BC5 H2BC6 H2BC7 H2BC8 H4C1 H4C11 H4C12 H4C13 H4C14 H4C15 H4C16 H4C2 H4C3 H4C4 H4C5 H4C6 H4C8 H4C9 HAGHL HDAC1
HDDC2 HEG1 HELLS HSD17B14 HSP90AA1 HSP90AA4P HSP90AB1 HSP90AB3P HSPA2 HSPA4 HUS1 HYCC1 IDH3A IDH3B IFFO2 IFRD2 INTS13 IQGAP2 IREB2 ITM2C KAT2A KCNK1 KLF17 KLHL36 KSR1
KYAT3 L3MBTL2 LARP7 LDHB LEMD3 LPIN1 LRRK2 LSM6 LTV1 MAK16 MAP7D3 MAPKAPK3 MATR3 MBTPS1 MFSD1 MIMS1 MIOX MIX23 MRI1 MRPL16 MRPL19 MRPL32 MRPL42 MRPL51 MRPS30
MRPS6 MRPS9 MRS2 MSH2 MTARC2 MTHFD1 MTHFD2 MYCN NAA50 NANS NAP1L1 NARS1 NASP NDRG1 NDUFA5 NIPSNAP2 NKAIN1 NKRF NMD3 NOP56 NPM1 NRIP3 NSA2 NSFL1C NUDT4
NYNRIN OTUD6B PABPC4 PALM2AKAP2 PAQR5 PARS2 PCBD2 PCBP2 PCDH1 PDCD2 PDCD2L PDCD5 PDE4A PDGFRA PDPN PELI2 PFN2 PGP PHF10 PHLDA1 PIM2 PINX1 PITHD1 PLCD1 PLIN3
POLR1A POLR1B POLR1D POLR1G POLR1H POLR2H POLR3D PPAT PPID PPP1CC PPP1R14B PPWD1 PRELID3B PRPS2 PRR5 PRSS35 PSAT1 PSMA2 PTGES3 PTGR1 PTX3 PXN PYCR2 R3HCC1 RAB33B
RAN RBPMS2 RCC2 RGN RNASEH1 RNF2 RPIA RPP25L RRP15 RRP8 RRP9 RSL1D1 RTCA SACS SAE1 SALL4 SAMHD1 SEH1L SEMA7A SET SETSIP SGCB SINHCAF SIPA1L2 SLC13A4
SLC17A3 SLC25A13 SLC2A2 SLC35E3 SLC35G1 SLC39A1 SLC39A10 SLC45A4 SMAD6 SMIM11 SMIM12 SMPDL3A SNRPD1 SPR SREK1IP1 SRFBP1 SRM SRPK1 SSBP1 STT3B STX1B SURF2 SUV39H2 TAF12 TAF15
TAF9 TBX3 TDRP TERF1 TFAM THAP12 THEMIS2 TIAM2 TIMM10 TIPARP TLX2 TM7SF3 TMA16 TMEM184C TMEM33 TMEM88 TOMM22 TOMM40 TPST1 TRAM2 TRIB2 TRIM47 TSLIG3B TSPAN4 TTLL12
TTLL4 UBE2D1 UCHL3 URI1 UTF1 VIM VSNL1 WDR3 WDR36 WDR75 WDR82 WNK2 XRCC2 XXYLT1 YWHAH ZDHHC20 ZIC5 ZNF483 ZNF583 ZNF618 ZNF786 ZYG11A

Study: PMC9481549
